CTCF GM20000 HG19
Homo sapiens, ChEA3, ENCODE ChIP-seq library

Content: genes bound by the factor in one ENCODE ChIP-seq experiment

Putative targets (1828):
AAAS, AACS, AADACL4, AANAT, AARS2, ABCA15P, ABCA17P, ABCA2, ABCA3, ABCC4, ABCC5, ABCD4, ABHD1, ABHD5, ABHD6, ABHD8, ABLIM3, ABR, ACAP3, ACAT1, ACCS, ACER2, ACKR3, ACTA2, ACTL8,
ADAM17, ADAM22, ADAMTS17, ADAMTSL5, ADAP1, ADCK2, ADCK5, ADD2, ADGRG3, ADNP, ADPRS, ADSS2, AFDN, AFMID, AGAP2, AGFG1, AGO1, AHCYL1, AKAP1, AKAP17A, AKR1B1, ALAD, ALCAM, ALDH5A1, ALG10,
ALG13, ALG5, ALKBH2, ALKBH5, ALOXE3, ALPL, AMER1, AMFR, ANAPC2, ANKH, ANKRD10, ANKRD13D, ANKRD17, ANKRD18DP, ANKRD2, ANKRD20A11P, ANKRD31, ANKRD39, ANKRD44, ANKRD46, ANKRD52, ANKRD6, ANKRD63, ANKS6, ANO3,
ANP32B, ANTXR1, ANXA2P2, ANXA5, AOX1, AP1S3, AP2A2, AP4B1, AP4E1, APBA3, APBB2, API5, APOBEC3D, APOO, AQR, ARF6, ARHGAP22, ARHGDIA, ARHGEF16, ARHGEF2, ARL2, ARL2-SNX15, ARL4A, ARL8B, ARMC5,
ARMCX3, ARPC1A, ARPC3, ARPP19, ARSA, ARV1, ASAP3, ASB13, ASB6, ASB8, ASF1A, ASNSD1, ATAD1, ATAD2B, ATG16L1, ATG16L2, ATM, ATMIN, ATN1, ATP5ME, ATP6V0D1, ATP6V1D, ATP6V1G2, ATP7A, ATP8B3,
ATXN3, ATXN7L1, AURKAIP1, AXIN1, AZI2, B3GALNT2, B3GALT4, B3GLCT, B4GALNT1, B4GALT1, B4GALT6, BACE2, BAK1, BAMBI, BANK1, BARX2, BATF2, BBS5, BCAR3, BCAS4, BCL7C, BCORP1, BCRP2, BDH2, BECN1,
BEND3, BEND4, BICDL3P, BIRC2, BLM, BLTP3A, BNIP1, BNIP3L, BOD1L1, BOLA3, BOLA3-DT, BOLL, BORCS5, BPGM, BRD7, BRWD1, BRWD3, BTBD17, BTBD18, BYSL, C1GALT1, C1QBP, C1QL4, C1R, C1RL,
C2CD5, CA13, CA2, CAB39, CABP1, CACNG7, CAD, CADM1, CALB2, CAMK2D, CAMK4, CAMLG, CAMTA2, CAPN1, CAPN5, CARM1, CARS2, CASD1, CASK, CASP10, CASP3, CASP7, CASTOR3P, CATSPERD, CATSPERG,
CBLN2, CCBE1, CCDC127, CCDC142, CCDC144BP, CCDC144CP, CCDC149, CCDC59, CCDC6, CCDC63, CCDC7, CCDC74B, CCDC83, CCDC87, CCDC88C, CCDC90B, CCPG1, CCR1, CCZ1, CCZ1B, CD1D, CD24, CD274, CD80, CD8A,
CDC14B, CDC25B, CDC27, CDC37L1, CDC42BPG, CDC42SE1, CDC73, CDCA8, CDIPT, CDK17, CDK5RAP3, CDKN2A, CDKN2B-AS1, CDKN3, CDR1, CDS2, CEBPA, CEBPB, CEBPE, CELF1, CELF5, CEMIP2, CENPB, CENPV, CEP104,
CEP120, CEP135, CEP192, CERCAM, CERKL, CES3, CETN4P, CFAP251, CFAP58, CGB1, CGB2, CGRRF1, CHD1L, CHD9, CHGB, CHIA, CHMP6, CHN1, CHRFAM7A, CIAO3, CIB2, CIDEB, CILK1, CISD3, CITED4,
CLCF1, CLDN1, CLDN6, CLGN, CLPB, CLTB, CLUHP3, CLUL1, CMTM4, CNIH1, CNNM3, CNNM4, CNPY1, CNR1, COBLL1, COCH, COG2, COG6, COG8, COIL, COL6A4P1, COMMD2, COMTD1, COPZ2, COQ10A,
COQ10B, CORO1C, CORO2B, COX15, CPNE2, CPNE4, CPSF1, CRACR2A, CRBN, CREB1, CREB3, CREB3L4, CREBBP, CREG2, CREM, CRIPT, CRKL, CRLF3, CRTC3, CRYBB2P1, CSK, CSNK1G2, CSPP1, CSRP1, CT45A1,
CT45A3, CT45A5, CT45A6, CT62, CTAG2, CTDSPL2, CTNNA2, CTNNB1, CTPS1, CUL5, CXCL2, CXCL3, CYB561D1, CYB5R4, CYBB, CYP1B1, CYP2U1, CYP4V2, CYP7B1, DAGLA, DAPK1, DAZ1, DAZ2, DAZ3, DAZ4,
DBNDD1, DCAF4, DCLRE1B, DCTN1, DDN, DDOST, DDX18, DDX20, DDX46, DDX47, DDX6, DECR1, DEF6, DEF8, DEFB123, DENND4B, DENND5A, DENND6B, DENR, DET1, DFFB, DGAT1, DGAT2, DGCR6, DGKD,
DHRS11, DHRS13, DHRS7, DHX34, DHX8, DIP2B, DIRC3, DMAC2, DNAAF1, DNAJC11, DNAJC5, DNLZ, DNM1, DNMBP, DNMT3A, DNMT3B, DOC2GP, DOCK6, DOP1A, DPH6, DPH7, DPP8, DPY19L1, DRAM1, DRC2,
DSG2, DTD1, DTWD2, DUSP10, DUSP11, DUSP12, DYNC2H1, DYNLL1, DYNLT5, EARS2, ECD, ECHDC2, ECI1, EDAR, EDN1, EEF1A2, EEF1AKMT2, EEF2K, EEF2KMT, EFHD1, EHD1, EHD2, EHD3, EI24, EID2,
EID2B, EIF1AX, EIF1B, EIF1B-AS1, EIF2B4, EIF2D, EIF2S1, EIF3C, EIF3G, EIF4A3, EIF5B, ELAPOR2, ELAVL4, ELMO1, ELMOD2, ELOVL2, ELOVL7, EMID1, EML1, EML3, EML5, ENDOG, ENOSF1, ENTPD7, EOMES,
EP400, EPB41L4A-AS1, EPHA1, EPHA4, EPN2, EPRS1, ERI1, ERLIN2, ERMN, ERMP1, ERP29, ESAM, ESPL1, ESS2, ETS2, EXD1, EXD3, EXOG, EXOSC6, EXT2, EXTL3, F2R, F5, F8A2, FAAH2,
FADS1, FAF2, FAM111A, FAM124A, FAM131C, FAM133B, FAM149B1, FAM162A, FAM168A, FAM171A2, FAM199X, FAM201A, FAM224A, FAM224B, FAM225A, FAM225B, FAM3C, FAM47E-STBD1, FAM50B, FAM66A, FAM66B, FAM66C, FAM66D, FAM66E, FAM78B,
FAM8A1, FANCA, FANCI, FARP1, FASN, FBXL8, FBXO34, FBXO4, FBXO42, FBXO43, FBXO46, FBXO6, FBXW5, FCHO2, FDX1, FGD6, FGFBP2, FGFR1, FGFR4, FHIP2A, FHIP2B, FIBCD1, FIBP, FITM2, FLNA,
FLNB, FLRT3, FLT3LG, FLYWCH2, FNDC1, FNTB, FOXA3, FOXD1, FRA10AC1, FRG1, FRG1BP, FRMD6-AS1, FRS3, FSD1L, FTSJ3, FUCA1, FXN, FXR1, FXR2, FXYD7, FYN, FYTTD1, FZD4, GAA, GABPB2,
GADL1, GAL3ST4, GALNT11, GALNT4, GAMT, GAPVD1, GATA6, GATAD1, GATB, GBA1, GBP5, GCH1, GDE1, GDF15, GDPD1, GEMIN4, GFER, GFI1, GFM1, GGA2, GGACT, GGT7, GJC3, GLB1L3, GLIPR1L1,
GLIPR1L2, GLTP, GLUD2, GMPS, GNAS, GNB1L, GNG10, GNPTAB, GOLGA8A, GOLIM4, GOLM2, GOSR1, GOT2, GPAT4, GPCPD1, GPKOW, GPR156, GPR160, GPR176, GPRC5A, GPRIN1, GRAMD1C, GRAP, GRIK4, GRIN2C,
GRIN3B, GRK2, GRK4, GRPR, GRSF1, GSS, GSTA4, GSTM1, GSTP1, GTF2E2, GTF2H2, GTF2H2B, GTF2H2C, GTF2H2C_2, GTF2IRD2, GTF2IRD2B, GTPBP10, GTPBP4, GTSE1, GUCY1B1, GUCY2EP, GUK1, GULP1, GUSBP1, GUSBP4,
GYG1, GYS1, H1-1, H4C14, H4C4, H6PD, HAUS7, HAX1, HBQ1, HCG11, HCN3, HDDC3, HEATR5A, HEBP2, HECTD2, HECW2, HERPUD2, HEXB, HIBCH, HIC1, HIF1AN, HINT1, HINT3, HLCS, HM13,
HMOX2, HMSD, HNRNPDL, HNRNPK, HNRNPUL1, HOMER3, HOOK2, HOXC10, HPD, HRAS, HS1BP3, HS3ST1, HSD17B6, HSD3B7, HSDL1, HSPA2, HSPE1, HSPE1-MOB4, HTR1E, HTR7, HYAL3, HYCC1, HYCC2, HYOU1, IARS1,
IBA57, IDS, IER2, IER3, IFFO1, IFNAR1, IFT38, IFT46, IGBP1, IKZF1, IKZF3, IL12A, IL15RA, IL17D, IL1RAP, IL25, IL6R, IL6ST, ILF2, IMPDH2, INHBE, INKA2, INO80D, INPP4A, INPP5E,
INPP5F, INSYN2B, INTS1, IPO9, IQGAP2, IRAG1-AS1, IRAK1, IRAK2, IRAK4, IRF2BP1, IRF9, ITGA1, ITGA10, ITGB3, ITM2C, ITPK1, ITPR2, IVNS1ABP, IZUMO4, JADE1, JAK2, JMY, KANK1, KAT2B, KAT5,
KAT6B, KCNH1, KCNH4, KCNIP4, KCNJ11, KCNJ6, KCNK15, KCNK5, KCNT1, KCNV1, KCTD12, KCTD17, KCTD18, KCTD19, KCTD6, KDELR1, KDM1A, KDM3B, KHDC1, KHDRBS3, KHK, KIAA0232, KIAA1191, KIAA1328, KIAA1549,
KIF20B, KIF21A, KIF27, KIF5A, KIF9-AS1, KIFAP3, KIFBP, KIFC3, KIZ, KLHDC2, KLHL27, KMT2A, KMT5A, KPTN, KRI1, KRTCAP2, LAGE3, LAMA3, LATS2, LBH, LBX2, LCN10, LILRB3, LIMK2, LIN7B,
LINC00240, LINC00466, LINC00891, LIX1, LMBR1L, LMBRD1, LMO1, LMTK2, LOH12CR2, LPAR1, LPGAT1, LRRC20, LRRC36, LRRC41, LRRC4C, LRRC59, LRRC71, LRRC8C, LRRC8C-DT, LRRK1, LRRTM3, LSM11, LSM4, LTBP2, LUC7L2,
LXN, MACC1, MAGEA9, MAGEA9B, MAGEB2, MAGT1, MALL, MAML2, MAN2A1, MAP1LC3C, MAP2, MAP2K1, MAP2K7, MAP3K12, MAP3K15, MAP3K20, MAP3K5, MAP4K5, MAP6D1, MAP7, MAPK1, MAPK14, MAPK15, MAPK1IP1L, MAPK8IP3,
MAPKBP1, MAPT, MARCHF7, MARS1, MARVELD2, MARVELD3, MAST1, MAT2A, MAT2B, MB, MBD2, MBLAC2, MBTPS2, MCFD2, MCIDAS, MCM10, MCM3AP-AS1, MDM2, MDP1, MEAF6, MECR, MED12L, MED23, MED4, MELTF,
MELTF-AS1, MEST, METAP1, METTL2B, METTL5, MFHAS1, MGLL, MICAL3, MICALL1, MIEN1, MIF4GD, MIMS1, MINDY2, MIPEP, MIR100HG, MIR1282, MIR130A, MIR1322, MIR152, MIR191, MIR1915, MIR2277, MIR23C, MIR3185, MIR3188,
MIR3196, MIR330, MIR34B, MIR3648-1, MIR3939, MIR4329, MIR449C, MIR4521, MIR4785, MIR487B, MIR514A3, MIR550A2, MIR550B2, MIR663A, MIR718, MIS18BP1, MKNK2, MLEC, MLLT11, MMAA, MMP10, MND1, MNMIP1, MOB2, MOB3A,
MOB3B, MOGS, MORF4L2, MPPED2, MREG, MRPL17, MRPL23, MRPL34, MRPL38, MRPL39, MRPL58, MRPS2, MRPS33, MS4A15, MSL3, MTCH2, MTDH, MTERF1, MTFR1, MTHFD1L, MTMR6, MTMR9, MUS81, MYC, MYH7B,
MYO18A, MYO1B, MYO1D, MYO5A, MYO5B, MYSM1, MZT2A, MZT2B, N4BP1, N4BP2, N4BP3, NAA20, NAA80, NAAA, NABP2, NADK2, NAE1, NAPB, NBEAL2, NBN, NBPF10, NCBP2, NCEH1, NCKAP1, NCKIPSD,
NCOA4, NCOA5, NDST3, NDUFA6, NDUFA7, NDUFAB1, NDUFAF3, NDUFAF4, NDUFB10, NDUFB11, NDUFB3, NDUFB7, NDUFV1, NECAP2, NEDD4, NEK5, NELFB, NETO2, NEURL3, NEXMIF, NF2, NFIX, NFKBIA, NFKBIL1, NFS1,
NFU1, NGFR, NHEJ1, NHLRC1, NID1, NIP7, NIPAL3, NIPSNAP2, NKAP, NLE1, NLRX1, NMB, NME1, NME1-NME2, NMT2, NMU, NMUR1, NOB1, NOC3L, NOL11, NOL7, NOL9, NOM1, NOMO1, NOMO2,
NOMO3, NOP10, NOP14, NOS1AP, NOXA1, NPPC, NPY1R, NR2C1, NR6A1, NRF1, NRG2, NSG2, NSMAF, NSMCE4A, NSUN5P1, NTRK2, NUDT14, NUDT17, NUDT22, NUDT3, NUS1, NXPH3, NXPH4, OAF, OAZ1,
OCIAD2, OCRL, ODAD1, ODAD3, OGFRL1, OMA1, OPA1, OPA3, OPALIN, OR10G4, OR13C2, OR2L13, ORC2, OS9, OSBPL3, OSBPL7, OSGEPL1, OSTM1, OTUD3, OVCA2, OXR1, OXTR, P2RX4, P2RY2, P4HA1,
P4HTM, PABPC4, PAFAH1B1, PAFAH2, PAH, PAIP2, PAK6, PALM3, PANK2, PARL, PARM1, PARP1, PARP3, PATZ1, PAXBP1, PBLD, PCCB, PCDH15, PCDHB5, PCDHGA11, PCDHGA12, PCDHGA2, PCDHGA7, PCDHGB3, PCDHGB4,
PCDHGB6, PCDHGB7, PCDHGC3, PCLAF, PCNA, PCNX1, PCP4, PCTP, PDE4A, PDGFD, PDK3, PDLIM1, PDRG1, PDS5A, PDS5B, PDSS2, PDZD9, PEG10, PELI1, PELO, PEX1, PFDN4, PGAM1, PHAX, PHC3,
PHF10, PHF19, PHF24, PHLDA1, PHTF2, PIAS2, PIERCE2, PIGC, PIGF, PIGH, PIGO, PIK3IP1, PIN1, PINK1, PIP5K1C, PIPOX, PIR, PKD2L2, PKIG, PKN3, PKNOX2, PLA2G7, PLAGL2, PLCB3, PLEKHF1,
PLEKHJ1, PLK3, PLOD3, PLPP3, PLPP6, PLXNB3, PMPCB, POFUT1, POFUT3, POGLUT1, POLM, POLR1F, POLR2C, POLR2D, POLR2H, POLR2J, POLR2J2, POLR2J3, POLR2J4, POLR3B, POLR3E, PON3, POU2F1, PPA2, PPARD,
PPARG, PPIB, PPIF, PPIP5K1, PPM1F, PPM1N, PPOX, PPP1CA, PPP1CB, PPP1R14A, PPP1R7, PPP2CB, PPP2R5C, PPP6C, PRAME, PRDM1, PRDM4, PRDX4, PRDX5, PRELID1, PREP, PRICKLE3, PRIMPOL, PRKAA1, PRKAB1,
PRKAB2, PRKAG1, PRKCG, PRKCQ, PRPF18, PRPF40B, PRPF6, PRPS1L1, PRR16, PRRC2C, PRSS30P, PRSS41, PRTFDC1, PSMB4, PSMB7, PSMC3IP, PSMD11, PSMD3, PSMD6, PSMD8, PSMD9, PTGS2, PTK2, PTMA, PTP4A2,
PTPN18, PTPN9, PTPRE, PTPRK, PTPRM, PTPRU, PUS7L, PXDC1, PXK, PXN, PXYLP1, PYGO2, PYROXD1, QDPR, QSER1, R3HCC1, RAB11A, RAB11FIP2, RAB12, RAB14, RAB1A, RAB24, RAB2B, RAB32, RAB3IP,
RAB40AL, RAB5B, RAB6A, RABGGTA, RAD51D, RADIL, RAI1, RALGAPA1, RANBP9, RAPGEF3, RARS1, RASGEF1C, RASGRP1, RASIP1, RAX, RBBP6, RBFOX2, RBM10, RBM15B, RBM17, RBM19, RBM45, RBM48, RBPJ, RBPJL,
RCAN2, RCC2, RDX, REEP5, RELT, REPS1, REPS2, RERG, RETREG2, REV1, RFFL, RFK, RGMB, RGPD5, RGPD6, RGPD8, RGS2, RGS7BP, RGS9, RHCG, RHOBTB3, RHOC, RHOT1, RHOT2, RIMBP3B,
RINT1, RMDN1, RMI1, RND3, RNF123, RNF141, RNF144A, RNF146, RNF150, RNF214, RNF215, RNF216, RNF216P1, RNF224, RNF39, RNF43, RNF7, RNLS, RNMT, RNPEPL1, RNU4ATAC, ROM1, ROMO1, ROR1, ROR2,
RP9, RP9P, RPGR, RPIA, RPL10, RPL10A, RPL10L, RPL11, RPL22L1, RPL23A, RPL26L1, RPL36, RPL36A, RPL36A-HNRNPH2, RPL38, RPL39L, RPL5, RPLP0, RPP14, RPP40, RPRM, RPS15, RPS17, RPS20, RPS28,
RPS3A, RPS4X, RRAGA, RRP1, RRP12, RRS1, RSAD1, RSF1, RSL24D1, RTN4R, RUBCN, RUFY2, RUFY4, RWDD1, RWDD3, SAAL1, SACK1D, SACK1H, SAE1, SAMD3, SARAF, SART3, SAT1, SBDS, SCAF11,
SCAF8, SCAP, SCARA5, SCARF1, SCARNA2, SCN2A, SCN3A, SCNN1G, SCO1, SCO2, SCPEP1, SCRN2, SDC1, SDHAP3, SDK1, SEC14L1, SEC62, SECISBP2L, SELL, SELPLG, SEMA3G, SEMA5B, SEPTIN2, SEPTIN7P2, SERTAD2,
SESN1, SETD1A, SF1, SF3A3, SFI1, SGCE, SGPL1, SGPP1, SGTA, SH3BGRL3, SH3GL1, SH3GLB1, SH3RF1, SHBG, SHC4, SHOC2, SIPA1, SIRT4, SLC12A2, SLC12A5, SLC14A2, SLC16A14, SLC16A9, SLC19A1, SLC19A2,
SLC25A15, SLC25A22, SLC25A37, SLC25A4, SLC25A44, SLC25A48, SLC25A5-AS1, SLC25A51, SLC27A2, SLC29A3, SLC30A4, SLC30A5, SLC31A2, SLC35B2, SLC36A1, SLC37A2, SLC37A4, SLC39A1, SLC48A1, SLC60A2, SLC61A1, SLC9A4, SLC9A5, SLCO4C1, SMARCC2,
SMARCD1, SMCHD1, SMCP, SMPD2, SMYD3, SNAI1, SNAPC5, SNAR-G1, SNAR-G2, SNAR-H, SNHG11, SNHG20, SNHG7, SNORA17A, SNORD124, SNORD1C, SNORD32A, SNORD50A, SNORD50B, SNORD68, SNRPD1, SNRPE, SNX10, SNX13, SNX16,
SNX17, SNX18, SNX19, SNX7, SOCS2, SORCS2, SORL1, SOS1, SPANXN1, SPAST, SPATA2, SPATA20, SPATA2L, SPECC1, SPEF1, SPEF2, SPG11, SPOCD1, SPOCK1, SPR, SPRYD4, SPRYD7, SPTSSB, SRD5A3, SRM,
SRP9, SRRM3, SRSF10, SRSF4, SRSF9, SRXN1, SSBP1, SSBP4, SSNA1, SSRP1, ST13, ST3GAL5, ST6GAL1, ST6GALNAC2, STAG1, STAG2, STAM2, STAMBPL1, STAP1, STARD10, STARD3, STAU2, STEAP1, STEAP1B, STEAP2,
STIP1, STK24, STK4, STOML1, STRBP, STXBP3, STYK1, SUFU, SUGT1P3, SULF2, SUPT3H, SVIL, SVIP, SYCE3, SYCP2L, SYN1, SYN3, SYNE2, SYNGR1, SYNJ2, SYNM, SYPL1, SYS1, SYS1-DBNDD2, TAB1,
TADA2B, TAF12, TAF1C, TAFA2, TALDO1, TAMM41, TAS2R9, TBC1D20, TBC1D25, TBC1D9B, TBCA, TBL2, TBPL2, TBX1, TBX21, TBX6, TCAM1P, TCHP, TCIRG1, TCL1A, TCTN3, TDG, TDRD7, TDRKH, TEN1,
TEN1-CDK3, TERF2, TEX22, TEX261, TFAM, TGIF2LY, TGM2, THAP2, THAP8, THOC2, THOC5, TIGD4, TIMCC, TIMP2, TIPARP-AS1, TIPRL, TK1, TLCD1, TLE3, TLL2, TLN1, TLR10, TLR6, TM2D3, TM7SF3,
TMBIM1, TMC5, TMC7, TMCO6, TMED3, TMEM106C, TMEM116, TMEM131L, TMEM134, TMEM145, TMEM150A, TMEM170A, TMEM179B, TMEM18, TMEM184A, TMEM191C, TMEM192, TMEM201, TMEM205, TMEM219, TMEM221, TMEM238, TMEM272, TMEM44, TMEM51,
TMEM65, TMEM82, TMEM86B, TMIGD2, TMOD3, TMOD4, TMSB10, TMSB4Y, TMT1B, TMTC4, TMX1, TNFRSF11A, TNFRSF14, TNFRSF21, TNR, TOLLIP, TOMM20L, TOMM22, TOMM6, TOMM7, TONSL, TOR2A, TOX4, TP53I11, TP53TG3B,
TP53TG3C, TPD52L1, TPGS2, TPH2, TPPP3, TPST1, TPTE2P1, TPTE2P6, TRA2B, TRAF4, TRAF6, TRAM1, TRAPPC5, TRAPPC6A, TRIB3, TRIM14, TRIM61, TRIOBP, TRIP4, TRMT2A, TRO, TRPC2, TRPC4AP, TRPT1, TSC22D3,
TSEN2, TSFM, TSLIG3C, TSNAXIP1, TSPAN6, TSSK3, TTC13, TTC22, TTC33, TTC39A, TTC5, TTC7B, TTLL4, TTPAL, TTTY16, TTYH1, TUBB2A, TUBBP5, TUBG1, TUFM, TWSG1, TXNRD1, TYMS, TYRO3, TYSND1,
U2AF1, UBA6, UBA6-DT, UBAC1, UBASH3B, UBE2L6, UBE2O, UBE2Q2P1, UBE2Z, UBE3D, UBFD1, UBQLN4, UBR7, UBTD2, UBXN4, UCK2, UCKL1, ULK2, ULK3, ULK4P1, ULK4P2, ULK4P3, UOX, UQCRC1, USP14,
USP15, USP2, USP25, USP28, USP4, USP42, USP51, USP9Y, UTP23, UTP25, UTP3, UTP6, VCF1, VCF2, VCX3B, VEZT, VIRMA, VPS13A, VPS13C, VPS13D, VPS18, VPS36, VPS37D, VPS4A, VPS8,
VTI1A, WDR33, WDR41, WDR70, WFDC10A, WIF1, WNK1, WNT9B, WRAP73, WRNIP1, WWC3, XKR8, XPR1, XRN2, XTBD1, XYLB, YDJC, YKT6, YLPM1, YME1L1, YTHDF2, ZBBX, ZBTB33, ZBTB39, ZBTB42,
ZBTB45, ZC3H10, ZC3H11A, ZC3H12D, ZC3H7A, ZC3H7B, ZC4H2, ZCCHC4, ZDHHC1, ZDHHC18, ZDHHC5, ZDHHC6, ZDHHC7, ZEB2, ZFAND4, ZFC3H1, ZFP36L1, ZFP64, ZFX, ZKSCAN7, ZMIZ1, ZNF114, ZNF143, ZNF180, ZNF212,
ZNF219, ZNF221, ZNF256, ZNF266, ZNF268, ZNF280C, ZNF282, ZNF3, ZNF34, ZNF341, ZNF346, ZNF354A, ZNF385A, ZNF398, ZNF416, ZNF417, ZNF425, ZNF497, ZNF525, ZNF554, ZNF555, ZNF568, ZNF582, ZNF589, ZNF592,
ZNF593, ZNF594, ZNF607, ZNF611, ZNF620, ZNF621, ZNF638, ZNF691, ZNF70, ZNF702P, ZNF746, ZNF75D, ZNF76, ZNF767P, ZNF772, ZNF783, ZNF785, ZNF786, ZNF814, ZNF821, ZNF829, ZNF843, ZNF862, ZNHIT1, ZRANB2,
ZSCAN12, ZSWIM7, ZXDA
